eye surface ectoderm
Mus musculus, Alliance of Genome Resources curated wild-type expression

Identifier: EMAPA:17003
Parent terms: part of surface ectoderm; part of eye
Child terms with annotated genes: optic eminence surface ectoderm (2)
Aspect: anatomical structure

Genes expressed here (28):
- Frem1 (Fras1 related extracellular matrix protein 1): (TS17, immunohistochemistry) PMID:17251066
- Fn1 (fibronectin 1): (TS18, immunohistochemistry) PMID:10716744; (TS16, immunohistochemistry) PMID:10716744; 1 more
- Notch3 (notch 3): (TS17, RNA in situ) PMID:8645602
- Adamts18 (ADAM metallopeptidase with thrombospondin type 1 motif 18): (TS17, RNA in situ) PMID:27638769
- Rac1 (Rac family small GTPase 1): (TS17, immunohistochemistry) PMID:22021442
- Chd7 (chromodomain helicase DNA binding protein 7): (TS19, immunohistochemistry) PMID:26670829; (TS15, immunohistochemistry) PMID:26670829; 1 more
- Smoc1 (SPARC related modular calcium binding 1): (TS17, RNA in situ) PMID:21750680
- Gata3 (GATA binding protein 3): (TS15, knock-in reporter) PMID:30295986
- Mdk (midkine): (TS17, RNA in situ) PMID:30825522
- Bmp7 (bone morphogenetic protein 7): (TS15, RNA in situ) PMID:9056639
- Usp8 (ubiquitin specific peptidase 8): (TS17, immunohistochemistry) PMID:20633544
- Pax6 (paired box 6): (TS13, immunohistochemistry) PMID:17140559; (TS17, RNA in situ) PMID:7789273; 2 more
- Frem2 (Fras1 related extracellular matrix protein 2): (TS17, immunohistochemistry) PMID:17251066
- Aldh1a1 (aldehyde dehydrogenase family 1, subfamily A1): (TS17, immunohistochemistry) PMID:1425331
- Fras1 (Fraser extracellular matrix complex subunit 1): (TS17, immunohistochemistry) PMID:17251066
- Msx2 (msh homeobox 2): (TS17, RNA in situ) PMID:1682128
- Yap1 (yes-associated protein 1): (TS17, immunohistochemistry) PMID:27616714
- Crebbp (CREB binding protein): (TS19, immunohistochemistry) PMID:17467007; (TS17, immunohistochemistry) PMID:17467007
- Cdh3 (cadherin 3): (TS17, RNA in situ) PMID:12126948
- Prox1 (prospero homeobox 1): (TS17, immunohistochemistry) PMID:11850194
- Frem3 (Fras1 related extracellular matrix protein 3): (TS17, immunohistochemistry) PMID:17251066
- Nid1 (nidogen 1): (TS17, immunohistochemistry) PMID:10716744; (TS16, immunohistochemistry) PMID:10716744; 1 more
- Aimp1 (aminoacyl tRNA synthetase complex-interacting multifunctional protein 1): (TS19, RNA in situ) PMID:9770485
- Wnt6 (WNT family member 6): (TS18, RNA in situ) PMID:33141892
- Ep300 (E1A binding protein p300): (TS19, immunohistochemistry) PMID:17467007; (TS17, immunohistochemistry) PMID:17467007
- Gas1 (growth arrest specific 1): (TS17, RNA in situ) PMID:11456441; (TS15, RNA in situ) PMID:11456441
- Hspg2 (perlecan (heparan sulfate proteoglycan 2)): (TS16, immunohistochemistry) PMID:10716744; (TS18, immunohistochemistry) PMID:10716744; 1 more
- Dach1 (dachshund family transcription factor 1): (TS15, immunohistochemistry) PMID:16024294

Further genes annotated to more specific terms (1):
- Aldh1a3 (aldehyde dehydrogenase family 1, subfamily A3)
